microRNA set: negative regulation of transmembrane transport
Species: Homo sapiens
Database: miEAA, miRPathDB GO Biological process mature

microRNAs (7):
- hsa-miR-133b
- hsa-miR-143-3p
- hsa-miR-184
- hsa-miR-196b-5p
- hsa-miR-21-5p
- hsa-miR-422a
- hsa-miR-451a
